microRNA set: hsa00430 Taurine and hypotaurine metabolism
Species: Homo sapiens
Database: miEAA, miRWalk Pathways mature

microRNAs (11):
- hsa-miR-101-3p
- hsa-miR-122-5p
- hsa-miR-124-3p
- hsa-miR-128-3p
- hsa-miR-29c-3p
- hsa-miR-331-3p
- hsa-miR-335-5p
- hsa-miR-346
- hsa-miR-34a-5p
- hsa-miR-7-5p
- hsa-miR-99a-5p
